Organism: Macaca mulatta
Source: Gene Ontology annotations
Aspect: biological process
Evidence codes: IBA biological aspect of ancestor; IEA electronic annotation; ISS sequence or structural similarity

Genes annotated directly (7):
- TYRO3 (TYRO3 protein tyrosine kinase): involved in, ISS
- TREML1 (triggering receptor expressed on myeloid cells like 1): involved in, IBA; IEA
- F2 (coagulation factor II, thrombin): involved in, IBA; IEA
- CD40LG (CD40 ligand): involved in, IEA; ISS
- AXL (AXL receptor tyrosine kinase): involved in, IBA
- BEND7 (BEN domain containing 7): involved in, IBA
- PPIA (peptidylprolyl isomerase A): involved in, ISS

Genes annotated directly: involved in, IEA (31):
- DGKK (diacylglycerol kinase kappa)
- ITPR3 (inositol 1,4,5-trisphosphate receptor type 3)
- FGB (fibrinogen beta chain)
- VAV3 (vav guanine nucleotide exchange factor 3)
- VAV1 (vav guanine nucleotide exchange factor 1)
- DGKI (diacylglycerol kinase iota)
- RASA3 (RAS p21 protein activator 3)
- RAP2B (RAP2B, member of RAS oncogene family)
- DGKQ (diacylglycerol kinase theta)
- BLOC1S3 (biogenesis of lysosomal organelles complex 1 subunit 3)
- DGKZ (diacylglycerol kinase zeta)
- ADRA2B (adrenoceptor alpha 2B)
- DGKD (diacylglycerol kinase delta)
- ADRA2C (adrenoceptor alpha 2C)
- DGKA (diacylglycerol kinase alpha)
- F2R (coagulation factor II thrombin receptor)
- VAV2 (vav guanine nucleotide exchange factor 2)
- P2RY1 (purinergic receptor P2Y1)
- DGKB (diacylglycerol kinase beta)
- F2RL3 (F2R like thrombin or trypsin receptor 3)
- FGA (fibrinogen alpha chain)
- HRG (histidine rich glycoprotein)
- PF4
- VWF (von Willebrand factor)
- FGG (fibrinogen gamma chain)
- DGKH (diacylglycerol kinase eta)
- DGKE (diacylglycerol kinase epsilon)
- ITGB3 (integrin subunit beta 3)
- ADRA2A (adrenoceptor alpha 2A)
- CTSG (cathepsin G)
- DGKG (diacylglycerol kinase gamma)

Further genes annotated to more specific terms (12):
STXBP3, BLOC1S4, STXBP1, UBASH3B, GATA1, FERMT3, PDGFRA, LOC694289, TUBB1, P2RY12, SLC6A4, PEAR1

GO term: platelet activation
A series of progressive, overlapping events triggered by exposure of the platelets to subendothelial tissue. These events include shape change, adhesiveness, aggregation, and release reactions. When carried through to completion, these events lead to the formation of a stable hemostatic plug.
Identifier: GO:0030168
Synonyms: blood coagulation, platelet activation
Parent terms: is a cell activation; part of blood coagulation
Child terms with annotated genes: platelet aggregation (19)
